Organism: Homo sapiens
Source: DGIdb

Targets (4):
- GRIA1 (glutamate ionotropic receptor AMPA type subunit 1): positive modulator; ChEMBL
- GRIA2 (glutamate ionotropic receptor AMPA type subunit 2): positive modulator; ChEMBL
- GRIA3 (glutamate ionotropic receptor AMPA type subunit 3): positive modulator; ChEMBL
- GRIA4 (glutamate ionotropic receptor AMPA type subunit 4): positive modulator; ChEMBL

Compound: MIBAMPATOR
